Organism: Homo sapiens
Source: ChEA3 tissue library, endocrine glands
Content: genes co-expressed with the factor in samples of this tissue

Co-expressed genes (300):
GPR85, SLITRK2, CLDN11, DIS3L, MYADML, MORN3, ANKRD1, RASGEF1B, MIXL1, SCYL3, VRK3, NCALD, LYPD4, AC006509.7, BTN3A2, HEPACAM, AC000367.1, STK31, TTC39C, PDGFA, ZNF26, RBM22P2, RP11-680E19.1, TNFSF13B, MYOG,
PRXL2C, RP5-928E24.4, ZNF302, RP11-113I24.1, FGF23, PLD5, PCDHGA10, WIPF3, GMFB, RPSAP48, GDPGP1, ATAD3C, GFOD1, KLRK1, GP2, BACH2, HMGN1P14, UBTFL11, NKX3-1, APOOL, PRRG3, PAX5, PPM1K, EEF1A1P31, SLC25A48,
TCL1B, LPAR4, CACNA1A, SMIM31, KAT7, SINHCAFP3, MOGAT3, HS3ST1, RPS6KA6, GPM6A, RAD52, SHOX, DDX4, UBE2N, MARCHF6, RP11-43P5.1, ESRRB, CYP2C19, USP8, PHACTR1, SYNPO2L, MORC2, KLLN, SCIN, GRIN2A,
GANC, RP11-484L7.1, LCMT2, ZNF688, PDZD7, CHST5, SLC2A4, KCNJ15, DPP6, BMPR1B, CELF4, HNF4A, RBFOX3, PLAG1, PLEKHA3, LRRC69, AC074019.2, PRRT2, DPPA3, ARHGEF26, LMOD3, B3GAT2, RP11-462B18.1, EFNA5, MARCKSL1P2,
GTF2IP13, FAM124A, MSR1, BCDIN3D, MIX23, SPATA4, ZNG1E, RP1-34L19.1, KCNJ3, EYA1, ATP5F1EP2, ANKS1B, MTHFD2P1, NMD3, MACC1, PPM1N, ST8SIA1, EMP2, RP11-93O17.2, SLC60A1, LIPH, CARMIL1, DAW1, KNL1, RP11-38O23.4,
HIF3A, DNMT3A, CFAP251, TEX11, AL353898.1, SEPTIN12, AFMID, PDCD4, LLNLF-187D8.1, POU5F1, RP11-44M6.3, SRGAP1, CNTLN, BCL11A, NEUROD2, RPL23AP15, AC073055.2, FAM9C, SCGB2A2, TPH1, GBP1P1, ZYG11A, NPM1P40, CTD-2521M24.4, MAEL,
GPR35, RNF122, KCNJ2, TMBIM4, CCDC28A-AS1, SLC25A34, CNKSR2, MAST4, BUB1B, RP3-499B10.3, CPEB1, PGBD4, BUB3P1, PIGBOS1, OSBPL6, VAV1, C3orf70, RP11-617J18.1, SLC25A45, SIX3, FZD7, RP11-354K4.1, ZNF383, YWHAQP5, SLA2,
HS3ST3B1, BPNT1, PRKY, NOG, LRRC4C, RP11-628J14.1, DNAH3, COMMD4, NOVA1, ARID5B, TTC17, MLLT3, AC005086.2, C14orf39, CRX, AIPL1, TRIM72, RPL12P13, DNAJB5P1, AC008686.1, CICP27, CCDC200, RPGRIP1, IDO2, INPP5B,
BTBD7P1, DLX6, BUB1, CRB1, SLITRK5, FANCD2, SCN11A, ZNF268, RP11-324H7.1, RAB12, MAFF, NR6A1, ARHGAP42P5, MS4A10, SYT14, METTL2A, SALL4, RBM20, RP11-312J18.5, HAUS1, RHOXF2, RP11-694O4.1, MTND4P6, CDIN1, ZNG1C,
SLC3A1, LRRC37A, B3GNT7, ZBTB8A, ARID3A, RNF168, ZIC1, BEND2, ZNF396, MED19, GPR83, CHMP4B, ITPRIPL1, SPRYD7, TCL1A, TAT, HTATSF1P1, ME2, H2AC1, TPM4P1, KCNH6, MYO15A, IL10, VENTX, KHDC3L,
SSH1, PINLYP, SPIB, RP11-257K9.8, AC111200.2, PTGR3, PKP2, PPARGC1B, NDUFV3, GEMIN6, GPLD1, MYO3B, NABP1, CEP43, RP13-93L13.2, FOXP1, ZNF876P, LAMB4, RNF152, RP11-15G8.1, SLC35E2A, SLC4A8, FGF8, ZNF347, GPM6B,
NOX4, RP11-111M22.2, RP13-492C18.2, UPK1B, PRAME, NTNG1, AKAP5, OTC, AK9, SSR1, SV2C, DNAJC28, GCNT4, USP27X, Z97634.3, CD47, AXL, ERCC4, RP11-290O12.1, ZNF570, EMX2, RP11-217O12.1, NMNAT1, LUZP4, LPIN3

Transcription factor: SP110 (SP110 nuclear body protein)
